Organism: Homo sapiens
Source: Probes & Drugs

Targets (4):
- CA4 (carbonic anhydrase 4): biochemical pActivity 4.1
- CA5B (carbonic anhydrase 5B): biochemical pActivity 7.6
- CA5A (carbonic anhydrase 5A): biochemical pActivity 7.6
- CA: biochemical pActivity 5.05

Compound: Hydrogen iodide
